# GOBP_ALKALOID_CATABOLIC_PROCESS

Organism: Mus musculus
Source: MSigDB 2026.2.Mm, GO biological process

alkaloid catabolic process

Members (11):
- Ces2a (carboxylesterase 2A)
- Ces2b (carboxyesterase 2B)
- Ces2c (carboxylesterase 2C)
- Ces2e (carboxylesterase 2E)
- Ces2f (carboxylesterase 2F)
- Ces2g (carboxylesterase 2G)
- Ces2h (carboxylesterase 2H)
- Cyp3a11 (cytochrome P450, family 3, subfamily a, polypeptide 11)
- Cyp3a16 (cytochrome P450, family 3, subfamily a, polypeptide 16)
- Cyp3a41a (cytochrome P450, family 3, subfamily a, polypeptide 41A)
- Cyp3a44 (cytochrome P450, family 3, subfamily a, polypeptide 44)

Exact source: GO:0009822
